MAP kinase activity
Aspergillus nidulans FGSC A4, Gene Ontology annotations

Catalysis of the reaction: protein + ATP = protein phosphate + ADP. This reaction is the phosphorylation of proteins. Mitogen-activated protein kinase; a family of protein kinases that perform a crucial step in relaying signals from the plasma membrane to the nucleus. They are activated by a wide range of proliferation- or differentiation-inducing signals; activation is strong with agonists such as polypeptide growth factors and tumor-promoting phorbol esters, but weak (in most cell backgrounds) by stress stimuli.

Identifier: GO:0004707
Synonyms: ERK1; mitogen activated kinase activity
Parent terms: is a protein serine/threonine kinase activity
Aspect: molecular function
Evidence codes: IBA biological aspect of ancestor; IEA electronic annotation; ISA sequence alignment; ISS sequence or structural similarity

Genes annotated directly (6):
- ANIA_05666 (mitogen-activated serine/threonine-protein kinase mpkA): enables, IBA; IEA; ISS PMID:10220889
- bck1 (protein bckA): enables, IEA
- ANIA_04189 (putative mitogen-activated protein kinase kinase mkkA): enables, IEA
- mpkC (mitogen-activated protein kinase mpkC): enables, IEA; ISA PMID:15882418
- sakA (mitogen-activated protein kinase hogA): enables, IEA; ISA PMID:11918796
- mpkB (mitogen-activated serine/threonine-protein kinase mpkB): enables, IEA
